# 12176889-Table1

Organism: Homo sapiens
Source: Harmonizome dataset GeneSigDB Published Gene Signatures
Set type: PubMedID
Association: gene-PubMedID associations by PubMedID of publication reporting gene signature
Measurement: association by data aggregation

Genes (62):
- ACTB (actin beta)
- ANXA2 (annexin A2)
- ANXA5 (annexin A5)
- APOL1 (apolipoprotein L1)
- APOL2 (apolipoprotein L2)
- APOL3 (apolipoprotein L3)
- APP (amyloid beta precursor protein)
- BGN (biglycan)
- CAV1 (caveolin 1)
- CCDC81 (coiled-coil domain containing 81)
- CDKN1A (cyclin dependent kinase inhibitor 1A)
- CLDN5 (claudin 5)
- CXCL8 (C-X-C motif chemokine ligand 8)
- CYP1B1 (cytochrome P450 family 1 subfamily B member 1)
- EEF1A2 (eukaryotic translation elongation factor 1 alpha 2)
- EGR1 (early growth response 1)
- EPYC (epiphycan)
- ERCC8 (ERCC excision repair 8, CSA ubiquitin ligase complex subunit)
- F2R (coagulation factor II thrombin receptor)
- F3 (coagulation factor III, tissue factor)
- FN1 (fibronectin 1)
- FTH1 (ferritin heavy chain 1)
- FTL (ferritin light chain)
- GAPDH (glyceraldehyde-3-phosphate dehydrogenase)
- GJA5 (gap junction protein alpha 5)
- GSPT1 (G1 to S phase transition 1)
- HMGN3 (high mobility group nucleosomal binding domain 3)
- IL6ST (interleukin 6 cytokine family signal transducer)
- INHBA (inhibin subunit beta A)
- INSYN2B (inhibitory synaptic factor family member 2B)
- KIF20A (kinesin family member 20A)
- KLF2 (KLF transcription factor 2)
- LGALS8 (galectin 8)
- MGP (matrix Gla protein)
- MLLT11 (MLLT11 transcription factor 7 cofactor)
- MMRN1 (multimerin 1)
- NOS3 (nitric oxide synthase 3)
- NQO1 (NAD(P)H quinone dehydrogenase 1)
- NSMCE4A (NSE4A component of SMC5/6 complex)
- OLR1 (oxidized low density lipoprotein receptor 1)
- PECAM1 (platelet and endothelial cell adhesion molecule 1)
- PFDN2 (prefoldin subunit 2)
- PROCR (protein C receptor)
- RAC3 (Rac family small GTPase 3)
- RGS5 (regulator of G protein signaling 5)
- RPL30 (ribosomal protein L30)
- RPS11 (ribosomal protein S11)
- SAT1 (spermidine/spermine N1-acetyltransferase 1)
- SDF2 (stromal cell derived factor 2)
- SERPINE1 (serpin family E member 1)
- SERPINE2 (serpin family E member 2)
- SLC7A11 (solute carrier family 7 member 11)
- SOD2 (superoxide dismutase 2)
- SRXN1 (sulfiredoxin 1)
- TFPI (tissue factor pathway inhibitor)
- THBD (thrombomodulin)
- TUBA1A (tubulin alpha 1a)
- TXNRD1 (thioredoxin reductase 1)
- VCAM1 (vascular cell adhesion molecule 1)
- VCL (vinculin)
- VWF (von Willebrand factor)
- ZNF614 (zinc finger protein 614)

Study: PMID:12176889
Link: http://genesigdb.org/genesigdb/signaturedetail.jsp?signatureId=12176889-Table1
